Haemophilus influenzae PittGG: curated Gene Ontology annotations
Source: UniProt-GOA
Evidence codes: ISS sequence or structural similarity

glycerol kinase activity (molecular function, GO:0004370)
- glpK (Glycerol kinase): enables, ISS

transaldolase activity (molecular function, GO:0004801)
- tal (Transaldolase): enables, ISS

glycerol metabolic process (biological process, GO:0006071)
- glpK: involved in, ISS
